# negative regulation of cell growth involved in cardiac muscle cell development

Organism: Canis lupus familiaris
Source: Gene Ontology annotations
Aspect: biological process
Evidence codes: IEA electronic annotation

Any process that decreases the rate, frequency, or extent of the growth of a cardiac muscle cell, where growth contributes to the progression of the cell over time from its initial formation to its mature state.

Genes annotated directly (1):
- GSK3A (glycogen synthase kinase 3 alpha): involved in, IEA

Identifier: GO:0061052
Parent terms: is a negative regulation of cardiac muscle hypertrophy; is a negative regulation of cell growth; is a negative regulation of striated muscle cell differentiation; is a negative regulation of cardiac muscle tissue growth; is a regulation of cell growth involved in cardiac muscle cell development
Regulates: negatively regulates cell growth involved in cardiac muscle cell development
